Organism: Homo sapiens
Source: miEAA, GO Annotations indirect mature

microRNAs (212):
hsa-miR-641, hsa-miR-8087, hsa-miR-6838-5p, hsa-miR-454-3p, hsa-let-7b-3p, hsa-miR-513a-3p, hsa-miR-519c-3p, hsa-miR-383-5p, hsa-miR-5187-3p, hsa-miR-150-5p, hsa-miR-520b-3p, hsa-miR-34a-5p, hsa-miR-6807-3p, hsa-miR-34a-3p, hsa-miR-3190-5p, hsa-miR-424-5p, hsa-miR-519a-3p, hsa-miR-7515, hsa-miR-155-3p, hsa-miR-34c-3p, hsa-miR-4775, hsa-miR-155-5p, hsa-miR-4496, hsa-miR-485-3p, hsa-miR-4735-5p,
hsa-let-7f-2-3p, hsa-miR-130a-3p, hsa-miR-632, hsa-miR-8485, hsa-miR-3120-5p, hsa-miR-1246, hsa-miR-215-5p, hsa-miR-4793-3p, hsa-miR-4475, hsa-miR-4659b-3p, hsa-miR-23b-5p, hsa-let-7a-3p, hsa-miR-153-5p, hsa-miR-8083, hsa-miR-193a-3p, hsa-miR-17-5p, hsa-miR-208b-3p, hsa-miR-7161-5p, hsa-miR-4742-3p, hsa-miR-548at-5p, hsa-miR-98-3p, hsa-miR-20b-5p, hsa-miR-526b-3p, hsa-miR-7107-5p, hsa-miR-186-3p,
hsa-miR-5590-3p, hsa-miR-3182, hsa-miR-5006-3p, hsa-miR-6742-3p, hsa-miR-4418, hsa-miR-196b-5p, hsa-miR-204-5p, hsa-miR-324-5p, hsa-miR-6832-3p, hsa-miR-302e, hsa-miR-301a-3p, hsa-miR-1250-3p, hsa-miR-4693-5p, hsa-miR-4753-3p, hsa-miR-3606-3p, hsa-miR-3938, hsa-miR-33a-3p, hsa-miR-4759, hsa-miR-6833-3p, hsa-miR-1913, hsa-miR-6888-3p, hsa-miR-4755-5p, hsa-miR-15a-5p, hsa-miR-7-5p, hsa-miR-409-3p,
hsa-miR-561-3p, hsa-miR-106a-5p, hsa-miR-107, hsa-miR-373-5p, hsa-miR-1-3p, hsa-miR-6787-3p, hsa-miR-499a-5p, hsa-miR-498-5p, hsa-miR-20a-5p, hsa-miR-3613-3p, hsa-miR-497-5p, hsa-miR-4753-5p, hsa-let-7f-1-3p, hsa-miR-3148, hsa-miR-4435, hsa-miR-3179, hsa-miR-26a-1-3p, hsa-miR-615-3p, hsa-miR-101-3p, hsa-miR-3666, hsa-miR-192-5p, hsa-miR-7849-3p, hsa-miR-32-3p, hsa-miR-623, hsa-miR-877-3p,
hsa-miR-93-5p, hsa-miR-345-5p, hsa-miR-216b-3p, hsa-miR-4768-5p, hsa-miR-208a-3p, hsa-miR-302a-3p, hsa-miR-892b, hsa-miR-6755-3p, hsa-miR-1234-3p, hsa-miR-200b-3p, hsa-miR-519d-3p, hsa-miR-520g-3p, hsa-miR-4295, hsa-miR-6768-3p, hsa-miR-5193, hsa-miR-520e-3p, hsa-miR-520d-3p, hsa-miR-4698, hsa-miR-26a-5p, hsa-miR-200c-3p, hsa-miR-616-5p, hsa-miR-1343-3p, hsa-miR-6501-3p, hsa-miR-8063, hsa-miR-3617-5p,
hsa-miR-183-5p, hsa-miR-2278, hsa-miR-4680-3p, hsa-miR-371b-5p, hsa-miR-195-5p, hsa-miR-1185-2-3p, hsa-miR-520a-3p, hsa-miR-23b-3p, hsa-miR-6809-3p, hsa-miR-3159, hsa-miR-373-3p, hsa-miR-1224-3p, hsa-miR-1-5p, hsa-miR-302b-3p, hsa-miR-4668-5p, hsa-miR-4635, hsa-miR-3686, hsa-miR-4318, hsa-miR-1185-1-3p, hsa-miR-92b-3p, hsa-miR-145-5p, hsa-miR-539-3p, hsa-miR-211-5p, hsa-miR-103a-3p, hsa-miR-429,
hsa-miR-384, hsa-miR-374a-3p, hsa-miR-7159-5p, hsa-miR-4659a-3p, hsa-miR-4288, hsa-miR-7111-3p, hsa-miR-6126, hsa-miR-3169, hsa-miR-4666a-3p, hsa-miR-1231, hsa-miR-18a-3p, hsa-miR-509-3-5p, hsa-miR-590-3p, hsa-miR-505-3p, hsa-miR-193b-3p, hsa-miR-548u, hsa-miR-381-3p, hsa-miR-6864-5p, hsa-miR-130b-3p, hsa-miR-892a, hsa-miR-520h, hsa-miR-939-3p, hsa-miR-3117-3p, hsa-miR-6872-3p, hsa-miR-6852-5p,
hsa-miR-484, hsa-miR-302d-3p, hsa-miR-217-5p, hsa-miR-23a-5p, hsa-miR-326, hsa-miR-421, hsa-miR-21-5p, hsa-miR-4743-3p, hsa-miR-372-3p, hsa-miR-302c-3p, hsa-miR-148b-3p, hsa-miR-301b-3p, hsa-miR-520c-3p, hsa-miR-15b-5p, hsa-miR-1298-5p, hsa-miR-513c-3p, hsa-miR-651-5p, hsa-miR-6783-3p, hsa-miR-106b-5p, hsa-miR-142-5p, hsa-miR-519b-3p, hsa-miR-3919, hsa-miR-5694, hsa-miR-3163, hsa-miR-4717-5p,
hsa-miR-4427, hsa-miR-324-3p, hsa-miR-3685, hsa-miR-1305, hsa-miR-539-5p, hsa-miR-4789-5p, hsa-miR-34b-5p, hsa-miR-582-3p, hsa-miR-300, hsa-miR-509-5p, hsa-miR-891b, hsa-miR-16-5p

microRNA set: maintenance of DNA repeat elements (GO:0043570)
